Organism: Homo sapiens
Source: Harmonizome dataset GeneSigDB Published Gene Signatures
Set type: PubMedID
Association: gene-PubMedID associations by PubMedID of publication reporting gene signature
Measurement: association by data aggregation

Genes (54):
- ADAMTS1 (ADAM metallopeptidase with thrombospondin type 1 motif 1)
- ADAMTS5 (ADAM metallopeptidase with thrombospondin type 1 motif 5)
- AIFM1 (apoptosis inducing factor mitochondria associated 1)
- AKT1 (AKT serine/threonine kinase 1)
- AKT2 (AKT serine/threonine kinase 2)
- AMH (anti-Mullerian hormone)
- ANOS1 (anosmin 1)
- ASNS (asparagine synthetase (glutamine-hydrolyzing))
- BAX (BCL2 associated X, apoptosis regulator)
- BCAT1 (branched chain amino acid transaminase 1)
- CAMK4 (calcium/calmodulin dependent protein kinase IV)
- CCN1 (cellular communication network factor 1)
- CCN3 (cellular communication network factor 3)
- CCND3 (cyclin D3)
- CD9 (CD9 molecule)
- CDH1 (cadherin 1)
- CXCR4 (C-X-C motif chemokine receptor 4)
- DUSP6 (dual specificity phosphatase 6)
- EDNRA (endothelin receptor type A)
- EEF1A1 (eukaryotic translation elongation factor 1 alpha 1)
- EIF4EBP1 (eukaryotic translation initiation factor 4E binding protein 1)
- ENDOG (endonuclease G)
- ENPEP (glutamyl aminopeptidase)
- EPHA3 (EPH receptor A3)
- FAS (Fas cell surface death receptor)
- FGFR3 (fibroblast growth factor receptor 3)
- FN1 (fibronectin 1)
- FXYD5 (FXYD domain containing ion transport regulator 5)
- HOXA5 (homeobox A5)
- HRK (harakiri, BCL2 interacting protein)
- IDS (iduronate 2-sulfatase)
- IKBKG (inhibitor of nuclear factor kappa B kinase regulatory subunit gamma)
- INCENP (inner centromere protein)
- IRAK1 (interleukin 1 receptor associated kinase 1)
- LOX (lysyl oxidase)
- MAPK14 (mitogen-activated protein kinase 14)
- MDM4 (MDM4 regulator of p53)
- MPP1 (MAGUK p55 scaffold protein 1)
- MYB (MYB proto-oncogene, transcription factor)
- MYC (MYC proto-oncogene, bHLH transcription factor)
- MZF1 (myeloid zinc finger 1)
- NAMPT (nicotinamide phosphoribosyltransferase)
- NAP1L3 (nucleosome assembly protein 1 like 3)
- NEDD9 (neural precursor cell expressed, developmentally down-regulated 9)
- NR0B1 (nuclear receptor subfamily 0 group B member 1)
- PGF (placental growth factor)
- PLAGL1 (PLAG1 like zinc finger 1)
- SCARB1 (scavenger receptor class B member 1)
- SCG5 (secretogranin V)
- SFRP1 (secreted frizzled related protein 1)
- SNCA (synuclein alpha)
- SRF (serum response factor)
- TGFB1 (transforming growth factor beta 1)
- VEGFA (vascular endothelial growth factor A)

Gene set: 16449190-TableS1
Study: PMID:16449190
Link: http://genesigdb.org/genesigdb/signaturedetail.jsp?signatureId=16449190-TableS1
